Organism: Homo sapiens
Source: ChEA3 tissue library, breast
Content: genes co-expressed with the factor in samples of this tissue

Co-expressed genes (300):
NKX6-1, IFNA5, TOMM22P3, SYF2P1, RP11-113D6.3, RP11-347H15.6, PRSS3P5, OR10B1P, CNN2P1, SOX21, CTBP2P3, SLC66A2P1, RP11-788A1.1, AC016696.1, WBP1LP11, TSEN15P3, PITX3, FTLP16, RP11-158C21.2, RP11-12D5.3, RPL12P40, RPL30P6, IGHV3-54, KRTAP9-12P, RP11-457P14.6,
HTR1A, RPL12P45, MYO1H, RPL23AP3, RP1-144C9.2, ZACNP1, JPH3, RPN1, FKBP4P8, SLC6A18, KRTAP12-4, RP11-758I14.2, RP11-643N23.2, NAP1L4P2, SDHCP1, AC006326.3, RP5-1014O16.1, SLC22A11, RP4-620E11.5, KCNV2, OR5F2P, REM2, RP11-136I13.1, AC114783.1, OR7E97P,
OR7A10, PPY, H1-7, RPL6P2, CLIC4P3, CHCHD4P5, RP11-350E12.5, OR2J3, IL27, KRTAP10-12, TMEM59L, OR10H5, MTND4P8, GSTM2P1, RP6-29D12.2, CD300C, HMGN2P21, KRT3, CFL1P8, RP11-139E19.2, OR51A5P, ACTL7A, OR13J1, RPL36AP33, AC005255.6,
RAB6B, PSMA3P1, TSEN2P1, GEMIN8P3, GPHB5, PRM2, KRT18P14, GLRA4, OR6C75, RP11-368M16.6, TRGV5P, RP11-328P23.2, KRT35, LETM1P2, OR5M3, FKBP4P7, RP11-566K19.8, RPL23AP83, RP11-832N8.1, TEX44, MYBPC3, RPL12P18, DEFT1P, PRM3, GK2,
PHOX2A, TRBV29OR9-2, ASIP, RP11-320P11.1, RPL17P35, CYCSP44, CDH16, ERVW-2, TRBV7-2, CNIH2, RP11-388E23.3, PAICSP2, RP11-216M21.8, OR2AG2, RP4-673D20.3, SLC29A4P1, LRRC3C, RP11-629P16.1, AL356806.3, CYCSP40, FAM25BP, C11orf87, TMEM38A, ZNRF4, LCN8,
RP11-535I24.2, QRFP, RABGEF1, SLC25A5P9, SUPT20HL1, SLC5A11, ATP6V1E1P1, RP11-160N1.8, CTD-2571E19.3, SPATA31F3, OR6L1P, ADGRB2, STOML1, RPSAP65, OR7H1P, ALG1L12P, MAPKAPK5P1, C20orf202, RP11-336N8.2, RP11-374M1.10, GS1-388B5.3, DPF1, RP11-767C4.1, SOX3, OR7E19P,
TNFRSF8, MBL3P, TNP2, ESPNL, MAGEE2, OR8D2, RP11-415K20.1, NYNRIN, KIF4B, ALPK2, SCRT1, TRBV10-3, CTD-2021A8.2, OR9Q2, KIR2DS4, OR14K1, CTD-2195M18.2, RP11-340I6.5, TRBV20OR9-2, ZSCAN1, RP11-203F10.1, SAGE3P, OR7E154P, RPS17P8, CD40,
TARS2P1, FTLP4, BSN, RPL12P43, RP11-146D12.5, SLX9P3, EGLN1P1, AC012354.8, RP11-561N12.5, YPEL4, CDRT15, SLC6A2, CYP11B2, SLC25A47P1, CDV3P1, CTD-2026D23.1, RP11-364M6.1, PPP2R2B, SRRM4, RPL23AP72, RP11-77O7.1, DKKL1P1, OR51V1, APOBR, RP11-1166P10.6,
RP1-319M7.2, RP4-593M8.1, RP1-95L4.4, RPL35AP35, SIGLEC20P, SCN2B, CICP11, GAST, RP11-555K2.2, FGD2, OR8R1P, MAFA, TRIM60P19, IGHV1-24, DBX1, PHKG1P2, RP4-756H11.4, GPR148, BHLHE23, ARF1P3, CHCT1, CCM2L, PROK1, PAICSP3, RPL23AP41,
RP11-814E24.3, ABC12-47964100C23.1, RP11-344N17.12, RPL23AP12, TEX26, RUNDC3B, HNRNPDLP4, DNAH17, NPAS4, USP17L5, GPC5, RPS2P1, PRDM10, ABCC6P2, RP11-613E4.4, ERP29P1, CTD-2587H24.1, TRBV11-3, RP11-568K15.2, OR2Y1, PRPF40B, LUZP2, VPS37D, ATP5MC2P1, DOCK11P1,
RCC2P4, ABHD17AP9, RP11-478C1.8, RP11-639F1.3, FAM153CP, FAM166AP10, HGH1, DGKG, SLC22A25, RP11-740N7.4, TEX13D, SUMO2P3, SIGLEC1, SOX8, TPT1P8, NTN1, ZNF584, RP11-219H23.2, AC118758.1, ASMT, TMEM179, HRK, HMGB3P23, NTRK1, RP11-385J1.3,
OR51T1, PCMTD1P2, OR7A15P, RP11-149F8.4, OR8A1, RPL5P11, GARIN5B, ISM2, RP11-497H16.7, GHRHR, SLC25A6P1, HSPB9, RP11-402P6.15, CRYGB, GPR142, RP11-86K22.1, OR1E1, RP11-589C21.2, CCDC63, CIB4, OR4C11, MPDU1, KASH5, OR10Q2P, LRRC72

Transcription factor: ALX1 (ALX homeobox 1)
